# regulation of mitotic sister chromatid separation

Organism: Homo sapiens
Source: Harmonizome dataset GO Biological Process Annotations
Set type: biological process
Association: gene-biological process associations from curated gene annotations
Measurement: association by literature curation

Any process that modulates the frequency, rate or extent of mitotic sister chromatid separation. Mitotic sister chromatid separation is the process in which sister chromatids are physically detached from each other during mitosis. (Gene Ontology, GO_0010965)

Genes (43):
RB1, APC, BUB1, PTEN, BUB3, FBXO5, CSNK2A1, ANAPC2, ANAPC4, UBE2C, UBE2E1, ANAPC5, CDC27, CSNK2A2, CDC26, CENPF, ZNF207, CUL3, MAD1L1, CDC16, KLHL22, CIT, UBE2D1, BUB1B, ANAPC10,
ANAPC1, CDC23, ATM, DLGAP5, TEX14, ESPL1, MAD2L1, CDC20, SMC5, PLK1, NSMCE2, ANAPC11, TTK, ANAPC7, PSMG2, STIL, MAD2L2, TPR

Link: http://amigo.geneontology.org/amigo/term/GO:0010965
